# aryl hydrocarbon receptor complex

Organism: Rattus norvegicus
Source: Gene Ontology annotations
Aspect: cellular component
Evidence codes: IBA biological aspect of ancestor; ISO sequence orthology; ISS sequence or structural similarity

A protein complex that acts as an aryl hydrocarbon (Ah) receptor. Cytosolic and nuclear Ah receptor complexes have different subunit composition, but both contain the ligand-binding subunit AhR.

Genes annotated directly (2):
- Aip (AHR interacting HSP90 co-chaperone): part of, ISO
- Hsp90ab1 (heat shock protein 90 alpha family class B member 1): part of, ISS; ISO

Genes annotated directly: part of, IBA (6):
- Ahr (aryl hydrocarbon receptor)
- Ahrr (aryl-hydrocarbon receptor repressor)
- Arnt (aryl hydrocarbon receptor nuclear translocator)
- Arnt2 (aryl hydrocarbon receptor nuclear translocator 2)
- Bmal1 (basic helix-loop-helix ARNT like 1)
- Bmal2 (basic helix-loop-helix ARNT like 2)

Identifier: GO:0034751
Synonyms: AhR complex; AHRC
Parent terms: is a signaling receptor complex; is a intracellular protein-containing complex
Child terms with annotated genes: nuclear aryl hydrocarbon receptor complex (2)
